Phenotype: erythrocyte homeostasis
Species: Danio rerio
Database: ZFIN single-gene phenotypes, by affected structure or process
Description: Any process of regulating the production and elimination of erythrocytes within an organism.
Identifier: GO:0034101
Synonyms: RBC homeostasis; red blood cell homeostasis
Parent terms: is a myeloid cell homeostasis
Child terms with annotated genes: erythrocyte differentiation (84)
Aspect: biological process

Genes whose perturbation gives this phenotype (1):
- piezo1 (piezo type mechanosensitive ion channel component 1 (Er blood group)): (disrupted) WT + MO2-piezo1 + MO3-piezo1 ZDB-PUB-130805-16; (disrupted) WT + MO3-piezo1 ZDB-PUB-130805-16; (disrupted) WT + MO2-piezo1 ZDB-PUB-130805-16

Further genes annotated to more specific terms (84):
- unm_sm280
- gata1a (GATA binding protein 1a)
- elavl1a (ELAV like RNA binding protein 1a)
- ints5 (integrator complex subunit 5)
- meis1b (Meis homeobox 1 b)
- ago2 (argonaute RISC catalytic component 2)
- epb41b (erythrocyte membrane protein band 4.1b)
- cbfa2t3 (CBFA2/RUNX1 partner transcriptional co-repressor 3)
- jak2a (Janus kinase 2a)
- tgfb1b (transforming growth factor, beta 1b)
- bdh2 (3-hydroxybutyrate dehydrogenase 2)
- zfpm1 (zinc finger protein, FOG family member 1)
- klf3 (KLF transcription factor 3)
- smarca1 (SNF2 related chromatin remodeling ATPase 1)
- smarcal1 (SWI/SNF related, matrix associated, actin dependent regulator of chromatin, subfamily a-like 1)
- hif1al (hypoxia inducible factor 1 subunit alpha, like)
- drc9 (dynein regulatory complex subunit 9)
- flvcr1 (FLVCR choline and heme transporter 1)
- unm_sm322
- csrnp1a (cysteine and serine rich nuclear protein 1a)
- kdm1a (lysine demethylase 1a)
- rps27.1 (ribosomal protein S27, isoform 1)
- vhl (von Hippel-Lindau tumor suppressor)
- tfr1a (transferrin receptor 1a)
- adnp2a (ADNP homeobox 2a)
- unm_sm296
- smim1 (small integral membrane protein 1)
- pdcd2 (programmed cell death 2)
- slc25a37 (solute carrier family 25 member 37)
- adnpb (activity dependent neuroprotector homeobox b)
- rasa3 (RAS p21 protein activator 3)
- birc5b (baculoviral IAP repeat containing 5b)
- unm_sm294
- cdan1 (codanin 1)
- hscb (HscB mitochondrial iron-sulfur cluster cochaperone)
- naca (nascent polypeptide associated complex subunit alpha)
- tet2 (tet methylcytosine dioxygenase 2)
- etv7 (ETS variant transcription factor 7)
- pld1a (phospholipase D1a)
- cdk9 (cyclin dependent kinase 9)
- hsp70l (heat shock cognate 70-kd protein, like)
- trim33 (tripartite motif containing 33)
- paw
- mnr
- lpar3 (lysophosphatidic acid receptor 3)
- ncoa4 (nuclear receptor coactivator 4)
- rpl18 (ribosomal protein L18)
- csnk2b (casein kinase 2, beta polypeptide)
- sparc (secreted protein, acidic, cysteine-rich (osteonectin))
- birc5a (baculoviral IAP repeat containing 5a)
- adnp2b (ADNP homeobox 2b)
- camk4 (calcium/calmodulin dependent protein kinase IV)
- klf6a (KLF transcription factor 6a)
- foxc1a (forkhead box C1a)
- mims2 (mitochondrial inner membrane structural 2)
- dre-mir-451a (microRNA 451a)
- eif1axb (eukaryotic translation initiation factor 1A X-linked b)
- unm_sm07
- npas4l (neuronal PAS domain protein 4 like)
- rps19 (ribosomal protein S19)
- adnpa (activity dependent neuroprotector homeobox a)
- tnnt2a (troponin T type 2a (cardiac))
- rps14 (ribosomal protein S14)
- slc48a1b (solute carrier family 48 member 1b)
- unm_sm426
- kmt2a (lysine methyltransferase 2A)
- lmo4la (LIM domain only 4-like a)
- sti
- unm_sm319
- rbpms (RNA binding protein, mRNA processing factor)
- rps29 (ribosomal protein S29)
- vgll4b (vestigial-like family member 4b)
- unm_sm418
- drll.3 (draculin-like, tandem duplicate 3)
- sf3b1 (splicing factor 3b, subunit 1)
- chrac1 (chromatin accessibility complex subunit 1)
- rpl11 (ribosomal protein L11)
- rpl27 (ribosomal protein L27)
- cicb (capicua transcriptional repressor b)
- klf17 (KLF transcription factor 17)
- gon4lb (gon-4 like b)
- fgf1a (fibroblast growth factor 1a)
- abcc5 (ATP binding cassette subfamily C member 5)
- ikzf1 (IKAROS family zinc finger 1 (Ikaros))
